Organism: Mus musculus
Source: Gene Ontology annotations
Aspect: biological process
Evidence codes: IEA electronic annotation

Genes annotated directly (1):
- Cd34 (CD34 antigen): involved in, IEA

Further genes annotated to more specific terms (1):
- Pdgfb (platelet derived growth factor subunit B)

GO term: metanephric glomerular mesangial cell differentiation
The process in which relatively unspecialized cells acquire specialized structural and/or functional features that characterize the glomerular mesangial cells of the metanephros as it progresses from its formation to the mature state.
Identifier: GO:0072254
Parent terms: is a glomerular mesangial cell differentiation; is a metanephric mesangial cell differentiation; part of metanephric glomerular mesangium development
Child terms with annotated genes: metanephric glomerular mesangial cell development (1)
